Organism: Homo sapiens
Source: singleCellBase
Tissue: Embryonic stem cells

Markers, PMID 33152263 (3):
- ELF3 (E74 like ETS transcription factor 3)
- KRT4 (keratin 4)
- PAX9 (paired box 9)

Markers, PMID 33152263 (2):
CDHR3, FOXJ1

Cell type: Foregut epi, Embryonic stem cells
Subtypes: Airway epi
Papers: Defifining the Teratoma as a Model for Multi-lineage Human Development
